Organism: Rattus norvegicus
Source: Rat Genome Database disease ontology annotations
Evidence codes: ISO sequence orthology

Genes annotated directly (1):
- Flnb (filamin B): ISO PMID:16801345

Further genes annotated to more specific terms (5):
Camk2a, B3gat3, Col11a2, Gzf1, Chst3

Disease: Larsen Syndromes
Identifier: DOID:9004353
Parent terms: is a syndrome; is a osteochondrodysplasia
Child terms with annotated genes: Larsen syndrome (4); Larsen-Like Syndromes (3)
